Organism: Xenopus tropicalis
Source: Gene Ontology annotations
Aspect: biological process
Evidence codes: IBA biological aspect of ancestor

Genes annotated directly (1):
- ddx11 (DEAD/H-box helicase 11): involved in, IBA

Further genes annotated to more specific terms (2):
nipbl naa50

GO term: establishment of sister chromatid cohesion
The process in which the sister chromatids of a replicated chromosome become associated with each other during S phase.
Identifier: GO:0034085
Parent terms: is a cell cycle process; part of sister chromatid cohesion
Child terms with annotated genes: establishment of mitotic sister chromatid cohesion (2)
